Organism: Canis lupus familiaris
Source: Gene Ontology annotations
Aspect: biological process
Evidence codes: ISS sequence or structural similarity

Genes annotated directly (1):
- HSPB1 (heat shock protein family B (small) member 1): involved in, ISS

GO term: anterograde axonal protein transport
The directed movement of proteins along microtubules from the cell body toward the cell periphery in nerve cell axons.
Identifier: GO:0099641
Parent terms: is a anterograde axonal transport; is a axo-dendritic protein transport; is a protein localization to presynapse
